Organism: Bos taurus
Source: Gene Ontology annotations
Aspect: biological process
Evidence codes: IBA biological aspect of ancestor; IDA direct assay; IEA electronic annotation; ISS sequence or structural similarity

Genes annotated directly (7):
- HSP90AB1 (heat shock protein 90 alpha family class B member 1): involved in, ISS
- LRG1 (leucine rich alpha-2-glycoprotein 1): involved in, IBA
- NRROS (negative regulator of reactive oxygen species): involved in, ISS
- CDKN2B (cyclin dependent kinase inhibitor 2B): involved in, ISS
- TSC22D1 (TSC22 domain family member 1): involved in, IEA; ISS
- FLCN (folliculin): involved in, ISS; IBA
- SNW1 (SNW domain containing 1): involved in, ISS; IEA

Genes annotated directly: involved in, IEA (15):
- EP300 (E1A binding protein p300)
- SDCBP (syndecan binding protein)
- TGFB1I1
- CITED2 (Cbp/p300 interacting transactivator with Glu/Asp rich carboxy-terminal domain 2)
- ZEB2 (zinc finger E-box binding homeobox 2)
- MYOCD (myocardin)
- ADISSP (adipose secreted signaling protein)
- CDKN1C (cyclin dependent kinase inhibitor 1C)
- STK11 (serine/threonine kinase 11)
- GIPC1 (GIPC PDZ domain containing family member 1)
- TWSG1 (twisted gastrulation BMP signaling modulator 1)
- HIPK2 (homeodomain interacting protein kinase 2)
- CREBBP (CREB binding protein)
- FERMT1 (FERM domain containing kindlin 1)
- THBS1 (thrombospondin 1)

Complexes and other annotated entities (1):
- Tenascin-X complex: involved in, IDA PMID:24821840

GO term: positive regulation of transforming growth factor beta receptor signaling pathway
Any process that activates or increases the frequency, rate or extent of TGF-beta receptor signaling pathway activity.
Identifier: GO:0030511
Synonyms: positive regulation of TGF-beta receptor signaling pathway; positive regulation of TGFbeta receptor signaling pathway; positive regulation of transforming growth factor beta receptor signalling pathway; up regulation of transforming growth factor beta receptor signaling pathway; up-regulation of transforming growth factor beta receptor signaling pathway; upregulation of transforming growth factor beta receptor signaling pathway
Parent terms: is a regulation of transforming growth factor beta receptor signaling pathway; is a positive regulation of transmembrane receptor protein serine/threonine kinase signaling pathway; is a positive regulation of cellular response to transforming growth factor beta stimulus
Regulates: positively regulates transforming growth factor beta receptor signaling pathway
